miR-296-5p
Mus musculus, TargetScan Mouse

Method: predicted from conserved seed matches in 3' UTRs; 8mer sites are usually the strongest, then 7mer-m8 and 7mer-A1

Predicted targets whose best site is 7mer-1a (20):
- Slc9a1 (solute carrier family 9 (sodium/hydrogen exchanger), member 1)
- Gabrb1 (gamma-aminobutyric acid type A receptor subunit beta 1)
- 1110002L01Rik (RIKEN cDNA 1110002L01 gene)
- Dnajb1 (DnaJ heat shock protein family (Hsp40) member B1)
- Cenpb (centromere protein B)
- Kdm4a (lysine (K)-specific demethylase 4A)
- Mtmr6 (myotubularin related protein 6)
- Usp12 (ubiquitin specific peptidase 12)
- Mtss2 (MTSS I-BAR domain containing 2)
- Kif26b (kinesin family member 26B)
- Arhgap4 (Rho GTPase activating protein 4)
- Phc2 (polyhomeotic 2)
- Chmp4b (charged multivesicular body protein 4B)
- Pigv (phosphatidylinositol glycan anchor biosynthesis, class V)
- Chtf8 (CTF8, chromosome transmission fidelity factor 8)
- Naa15 (N(alpha)-acetyltransferase 15, NatA auxiliary subunit)
- Asb10 (ankyrin repeat and SOCS box-containing 10)
- Cplx3 (complexin 3)
- Bmpr1a (bone morphogenetic protein receptor, type 1A)
- Rsf1 (remodeling and spacing factor 1)

Predicted targets whose best site is 7mer-m8 (67):
Gpc2, Ephb2, Taok3, Dusp3, Fndc4, Cbfa2t3, Dennd4b, Onecut2, Nova1, Zfp516, Oprl1, Cadm3, Zfp219, Rnf44, Cplx2, Katnb1, Zbtb7b, Eng, Arap1, Klhl26, Tspan33, Vkorc1l1, Ccdc166, Atp8b2, Slc25a22,
Prkaca, Fhip1b, Srrm3, Trip10, Ube2m, E2f1, Aak1, Spns2, Gpx3, Fscn1, Bahd1, Sesn2, Fxyd3, Fam131a, Ldlrap1, Mex3a, Wnt7b, Arrb1, Trim41, Pcdh1, Ctif, Kcnk3, Myo18a, Sox12, Spocd1,
Mfsd12, Dynll2, Hipk2, Ctdsp1, Cad, Tbkbp1, Bcl2l2, Atg2b, Rfxank, Cyb5r3, Lrch4, Castor2, Dyrk1b, Mlst8, Iglon5, C130026L21Rik, Sox11

Predicted targets whose best site is 8mer (115):
- Abcd1 (ATP-binding cassette, sub-family D member 1)
- Actr1a (ARP1 actin-related protein 1A, centractin alpha)
- Adamts10 (ADAM metallopeptidase with thrombospondin type 1 motif 10)
- Adarb1 (adenosine deaminase, RNA-specific, B1)
- Adcyap1r1 (adenylate cyclase activating polypeptide 1 receptor 1)
- Ahsa1 (AHA1, activator of heat shock protein ATPase 1)
- Aldh4a1 (aldehyde dehydrogenase 4 family, member A1)
- Ammecr1l (AMME chromosomal region gene 1-like)
- Ankrd33b (ankyrin repeat domain 33B)
- Arhgef15 (Rho guanine nucleotide exchange factor 15)
- Arpc4 (actin related protein 2/3 complex, subunit 4)
- Asb18 (ankyrin repeat and SOCS box-containing 18)
- Atf6b (activating transcription factor 6 beta)
- Atxn7l3 (ataxin 7-like 3)
- Bcl11b (B cell leukemia/lymphoma 11B)
- Cacng2 (calcium channel, voltage-dependent, gamma subunit 2)
- Cacng6 (calcium channel, voltage-dependent, gamma subunit 6)
- Cbln3 (cerebellin 3 precursor protein)
- Cbx6 (chromobox 6)
- Ccdc154 (coiled-coil domain containing 154)
- Ccdc32 (coiled-coil domain containing 32)
- Cdsn (corneodesmosin)
- Cdx1 (caudal type homeobox 1)
- Celsr3 (cadherin, EGF LAG seven-pass G-type receptor 3)
- Chchd4 (coiled-coil-helix-coiled-coil-helix domain containing 4)
- Cntfr (ciliary neurotrophic factor receptor)
- Col18a1 (collagen, type XVIII, alpha 1)
- Cyp26b1 (cytochrome P450, family 26, subfamily b, polypeptide 1)
- Dlg3 (discs large MAGUK scaffold protein 3)
- Draxin (dorsal inhibitory axon guidance protein)
- Ece2 (endothelin converting enzyme 2)
- Efhd2 (EF hand domain containing 2)
- Emx1 (empty spiracles homeobox 1)
- Ephb3 (Eph receptor B3)
- Epn1 (epsin 1)
- Fam89b (family with sequence similarity 89, member B)
- Fchsd1 (FCH and double SH3 domains 1)
- Ffar1 (free fatty acid receptor 1)
- Foxl2 (forkhead box L2)
- Foxm1 (forkhead box M1)
- Fxyd6 (FXYD domain-containing ion transport regulator 6)
- Gadd45gip1 (growth arrest and DNA-damage-inducible, gamma interacting protein 1)
- Galnt16 (polypeptide N-acetylgalactosaminyltransferase 16)
- Gigyf1 (GRB10 interacting GYF protein 1)
- Glg1 (golgi apparatus protein 1)
- Gm11444 (predicted gene 11444)
- Gm53 (predicted gene 53)
- Gmppb (GDP-mannose pyrophosphorylase B)
- Gmpr (guanosine monophosphate reductase)
- Gpr3 (G-protein coupled receptor 3)
- Gpr75 (G protein-coupled receptor 75)
- Grik4 (glutamate receptor, ionotropic, kainate 4)
- Grin1 (glutamate receptor, ionotropic, NMDA1 (zeta 1))
- Grip2 (glutamate receptor interacting protein 2)
- H13 (histocompatibility 13)
- Hipk1 (homeodomain interacting protein kinase 1)
- Hoxa6 (homeobox A6)
- Hras (Hras proto-oncogene, GTPase)
- Hspb1 (heat shock protein family B (small) member 1)
- Jade2 (jade family PHD finger 2)
- Kctd15 (potassium channel tetramerisation domain containing 15)
- Large1 (LARGE xylosyl- and glucuronyltransferase 1)
- Lmnb2 (lamin B2)
- Lrfn1 (leucine rich repeat and fibronectin type III domain containing 1)
- Lypla2 (lysophospholipase 2)
- Mchr1 (melanin-concentrating hormone receptor 1)
- Med22 (mediator complex subunit 22)
- Micall1 (microtubule associated monooxygenase, calponin and LIM domain containing -like 1)
- Mmp15 (matrix metallopeptidase 15)
- Mpst (mercaptopyruvate sulfurtransferase)
- Mrps26 (mitochondrial ribosomal protein S26)
- Nacc2 (nucleus accumbens associated 2, BEN and BTB (POZ) domain containing)
- Nbeal2 (neurobeachin-like 2)
- Nfic (nuclear factor I/C)
- Npy4r (neuropeptide Y receptor Y4)
- Nsd1 (nuclear receptor-binding SET-domain protein 1)
- Numbl (numb-like)
- Osbpl5 (oxysterol binding protein-like 5)
- Padi1 (peptidyl arginine deiminase, type I)
- Pak4 (p21 (RAC1) activated kinase 4)
- Pax5 (paired box 5)
- Pcbp4 (poly(rC) binding protein 4)
- Pgap2 (post-GPI attachment to proteins 2)
- Plppr5 (phospholipid phosphatase related 5)
- Ppfia3 (protein tyrosine phosphatase, receptor type, f polypeptide (PTPRF), interacting protein (liprin), alpha 3)
- Ppp2r5b (protein phosphatase 2, regulatory subunit B', beta)
- Ppp5c (protein phosphatase 5, catalytic subunit)
- Preb (prolactin regulatory element binding)
- Prr29 (proline rich 29)
- Prrg3 (proline rich Gla (G-carboxyglutamic acid) 3 (transmembrane))
- Ptpn6 (protein tyrosine phosphatase, non-receptor type 6)
- Rgs3 (regulator of G-protein signaling 3)
- Rnf208 (ring finger protein 208)
- Rnf26 (ring finger protein 26)
- Rpp38 (ribonuclease P/MRP 38 subunit)
- Rtn2 (reticulon 2 (Z-band associated protein))
- Setd2 (SET domain containing 2)
- Slc10a4 (solute carrier family 10 (sodium/bile acid cotransporter family), member 4)
- Slc9a3 (solute carrier family 9 (sodium/hydrogen exchanger), member 3)
- Smg7 (SMG7 nonsense mediated mRNA decay factor)
- Snai1 (snail family zinc finger 1)
- Srf (serum response factor)
- Stimate (STIM activating enhancer)
- Stk25 (serine/threonine kinase 25 (yeast))
- Stum (mechanosensory transduction mediator)
- Tgfb1 (transforming growth factor, beta 1)
- Tmem135 (transmembrane protein 135)
- Tmem88 (transmembrane protein 88)
- Ush1g (USH1 protein network component sans)
- Vmac (vimentin-type intermediate filament associated coiled-coil protein)
- Vsig10l (V-set and immunoglobulin domain containing 10 like)
- Wasf2 (WASP family, member 2)
- Zbtb1 (zinc finger and BTB domain containing 1)
- Zc3h10 (zinc finger CCCH type containing 10)
- Zfp319 (zinc finger protein 319)
